Organism: Homo sapiens
Source: Enrichr library Rare Diseases AutoRIF ARCHS4 Predictions
Set type: genes associated with a disease
Resource: https://amp.pharm.mssm.edu/geneshot/

Genes (200):
TMC6 LPXN EPSTI1 CD274 TLR2 IRF9 RUNX3 PLEKHO2 CD68 HAPLN3 ZC3H12A LITAF TNFAIP8 EFHD2 PML HLA-B CYTH4 JAK3 KLF13 ELF4 PIK3R5 MX1 SOCS3 HCK PIM3
AOAH MYO1G LILRB2 SAMSN1 SHFL GBP1 IL4R OAS1 IL27 TRIM25 PTPN1 FERMT3 LILRB1 IL15RA ARHGEF1 CYTH1 ARAP1 GRN AKNA LGALS9 LCP2 HELZ2 TAP1 THEMIS2 TOM1
PPM1M DUSP5 TICAM1 RASAL3 ACOD1 BCL3 WIPF1 PARP14 PARP12 CH507-9B2.1 HLA-A IFIH1 SMAP2 CD48 RNF19B ARRB2 TGFB1 TRIM21 SLAMF1 ADPRH NLRC5 STAT5A ADORA2A BATF GBP2
RASSF5 PILRA NFKB2 LYN NCKAP1L STX11 IL2RG PTPN6 ARPC1B SLC43A2 SIGLEC9 GMIP RAPGEF1 CDC42SE1 MYO9B IFI35 MOB3C IRF1 GPR84 LAPTM5 RHOG MSC ARID5A VAV1 CMPK2
SLC2A6 OAS2 DENND1C EHD1 HCLS1 OSCAR RELB ARHGAP4 IL10RA IRF7 APOL3 CCL3 LILRB4 SLC15A3 CD53 PFKFB3 STAT6 GRAMD1A DHX58 CD3E SOCS1 ADAM8 TCIRG1 CTSZ IL1RN
FMNL3 RAC2 VASP LAP3 IRF5 PIK3CD MAN2B1 MAPKAPK2 NOD2 NINJ1 TNF SUN2 ISG20 UNC93B1 ZNFX1 SLAMF7 PIK3AP1 SASH3 CYBA TNFAIP2 CSK RIN3 HLA-E CD80 TNIP1
PRKCD MMP19 FMNL1 CCRL2 GPSM3 LSP1 NFKB1 ARHGAP45 TNFRSF1B PLAUR CD40 LCP1 PLEKHO1 SIGLEC1 CCR1 IKZF1 ADCY7 ARHGAP30 EMILIN2 TRAF1 SH3BP1 TRADD NFKBIE TYMP OGFR
RPS6KA1 ITGAX PARP10 CORO1A MX2 LILRB3 CD4 ICAM1 WAS OASL SBNO2 SQOR FCGRT CCR5 CCR7 GPR132 DOCK2 CCL3L3 C3AR1 MGAT1 AMPD3 GAK TNFRSF14 PPP1R18 DUSP2

Gene list: HTLV-1 associated myelopathy/tropical spastic paraparesis
